Organism: Homo sapiens
Source: MSigDB 2026.2.Hs, GO biological process

Members (298):
KLRC2, INHBA, UCN3, ABCB11, SDC4, LRRC8A, GAL, BLK, GCG, GHRH, PRKD1, NR1H4, BAIAP3, P2RY2, PPARG, NADK, NTSR1, ADORA3, AP1G1, INS, GCK, MYO18A, TCF7L2, IL13, HLA-DRB1,
AVPR1A, FGR, INHBB, KCNB1, NPPB, WLS, MIR199B, TSG101, RHBDD1, CAMP, SPP1, KMO, TGFB2, BMP2, POFUT3, ADORA2A, DAB2, ADORA1, SMPD3, TGFB3, ALDOA, RAC1, ADAM8, OR51E2, PPARD,
NLGN2, FGA, MICU3, IL1B, HYAL3, VEGFC, CADPS2, ACSL4, FRMD4A, TRPA1, HNF1A, TACR3, IER3IP1, SNCA, TGFB1, MCU, ILDR1, STX1A, SPHK2, GPER1, AQP1, SNX4, ADAM9, AVP, ANXA2,
CHRNB2, PRKCA, RAB15, SLC18A3, ABCC8, CRH, AIMP1, TARDBP, NKX3-1, APBB3, GNAQ, PRL, PLA2G6, CAPN10, NKX6-1, SYTL4, GNAS, STX1B, FGG, SYT7, PDCD6IP, PPP3CA, TNFRSF11A, POMC, DOC2B,
GPLD1, PLA2G1B, IFNG, CRHR1, MRGPRE, NLGN1, SCT, NR0B2, VPS4B, VPS35, ECRG4, CD2AP, PPIA, CYP4F2, ANG, OSBP, RAB27B, GABBR1, FFAR1, EXPH5, PSMD9, RUFY4, RAPGEF4, SYT10, GRP,
POFUT4, SLC12A2, LAMP1, PPID, RAB27A, TNFSF11, MYRIP, NNAT, ADCYAP1, CYP19A1, GPRC6A, TM7SF3, PTPN23, PPP3CB, ARF6, SDCBP, SNF8, CACNA1B, SLC2A2, NEUROD1, OXT, GOLPH3, PRKACG, GHRHR, VAMP8,
ITGAM, SDC1, S100A10, DTNBP1, CACNA2D1, SLC30A8, SCAMP5, TUNAR, ACSL3, RGCC, RAB3D, RAB5A, SLC4A8, MIF, APBB1, PRKACA, CLASP1, GHRL, ATP13A2, RAB7A, RAB3A, GATA2, CARTPT, KISS1, JAK2,
RPH3A, PRKN, PRKACB, SIRT3, NMU, TREM2, RAB3GAP1, MC5R, GLUD1, OXCT1, VPS4A, IGF1, STXBP5, FGB, TACR2, RASL10B, CADPS, C2CD2L, RAB8B, BSG, EDN1, RPH3AL, DRD2, TMEM181, GATA1,
ZP3, TRPM4, RAB2B, CXCL12, GDNF, GPR158, ALOX12B, TAC1, BMP6, SOX11, RFX6, PCK2, ABCG1, GAB2, STXBP1, VAMP7, CACNG4, NMB, UCN, SELENOT, PLA2G10, AACS, INHA, STAM, SYT1,
CD177, NPR1, ITSN1, DOC2A, TLR4, ARRB1, CLASP2, ITGB2, UNC13D, BGLAP, CYP4A11, FFAR4, HFE, RAPGEF3, ANKRD1, ADCY8, BAD, CHMP2A, AVPR1B, ABAT, F2RL1, SIRT6, C1QTNF1, PDX1, CASR,
LACRT, IL1A, P2RX4, SLC6A4, EDN3, CD38, DNM1L, MYB, SCIN, DYNLL1, TRPM5, CD33, TFR2, P2RY1, SOX4, TACR1, MLXIPL, GRM5, PLA2R1, CD160, GOLPH3L, OPRK1, CRHR2, PLA2G3, GALR1,
ACHE, GIPR, C1QTNF3, XBP1, UNC13B, IRS2, EFNA5, MYH10, GRK2, LEP, RETN, SYT4, STX4, TLR2, RBP4, TMED10, HGS, SYBU, HLA-F, RAB9A, KISS1R, HCAR2, ISL1

Gene list: GOBP_POSITIVE_REGULATION_OF_SECRETION
positive regulation of secretion
Exact source: GO:0051047
